SKOR1 (SKI family transcriptional corepressor 1)
Homo sapiens, ChEA3 tissue library, other lower GI

Content: genes co-expressed with the factor in samples of this tissue

Co-expressed genes (300):
RPS9P1, SIGLEC17P, SEC16B, PCBP2, IFNWP19, STRIP1, C5orf67, RP11-64D22.5, RP11-141C7.2, TLX1, RP11-250H24.2, RP11-77K12.5, SULT1A3, AP003419.11, KRT89P, PDXDC1, MALL, RPL23AP1, RP11-119J18.1, PFN1P9, AC073464.7, MYH1, ANTXRL, AGAP13P, NBPF7P,
SLC6A21P, FAM187B2P, SNX18P2, CYP4F23P, TRBV11-1, RP11-214K3.25, BMS1P21, LILRP2, NBPF4, TRGV4, RP11-12A20.11, CDRT15, RP11-440I14.4, AC114737.3, AKR1C8, AC093724.2, RP11-23J9.6, LRRC77P, RP11-1223D19.2, RP11-402G3.5, RP11-756A22.7, ENPP7P7, RP1-172N19.1, HCG27, TMEM238L,
ZBTB45P1, CTXN2, HCG22, AC096579.13, GLUD1P6, SLC25A24P1, FAM74A3, CEACAM20, NBPF5P, AC007228.8, AC090958.5, SLC25A24P2, PPP1R2P1, ST3GAL1P1, RP11-885B4.2, MYADML2, PRSS51, BMS1P3, SNX18P26, PDZK1P1, AC213203.1, GS1-600G8.4, PTCHD3P1, RBMY2TP, CPLX3,
RP4-614O4.11, ENPP7P2, OR8B1P, AC130709.1, CH17-478G19.2, PTMAP4, MOXD2P, UOX, TRBV27, CTD-2547E10.6, BP-2171C21.2, MT1DP, HNRNPA1P7, BTG1P1, RP11-690I21.3, PAGE5, RP11-382B18.5, RP11-69H7.2, RP11-495P10.9, HNRNPA1P9, ATXN3L, ANTXRLP1, AC010642.2, ENPP7P3, MGAM2,
TRGV3, OR10Y1P, RP11-586K12.13, XXBAC-BPG181B23.6, RP11-723O4.3, IMPA1P1, ZBTB32, PGBD4P3, RP11-481L19.2, RP11-100G15.12, RP5-1059H15.1, CCDC179, XX-FW81066F1.2, RP11-83J16.3, RP11-481L19.3, RP11-345F18.1, RP11-123K3.4, AC025263.3, RP11-433C9.3, HSFY2, RP11-343C2.9, RP11-15B24.3, TRBV11-3, RP11-141C7.5, FOXD3,
PHB1P8, FIGNL2, RP13-210D15.9, FBP2, DNMT3L, PKD1L3, RP11-303G3.6, CTD-2134P3.2, PFN1P3, RP11-508N22.9, OR5BK1P, CTC-479C5.6, LY6L, UBE2L2, BMS1P7, VENTXP6, OR52V1P, RPL23AP51, HMGN2P27, RP11-84A14.6, RP11-96C23.11, CALR4P, TRGV5, RP5-937E21.8, OR8T1P,
RP11-1281K21.2, RP11-834C11.7, HMGN2P20, NME2P1, ACTN3, CDRT15P1, RP11-50E11.2, FAM27B, AC005779.2, API5P2, OOSP1, GIMD1, PFN1P4, GPR79P, TRGV1, HMGN2P47, RP11-369J21.13, RP11-403I13.4, AP002884.2, DEFB131A, AF011889.5, ENPP7P4, MRPS6P2, RP11-403I13.9, HTR3E,
CYP4F25P, FAM25G, VPS11, RP11-505K9.4, TMEM247, NBPF6, AP1B1P1, AC010547.9, RPS21P4, HMGN2P35, XKR7, CD99P1, RP3-465N24.5, AC027682.1, PFN1P6, RP5-875O13.7, RP11-454P7.3, DEFB109B, AC073135.8, CICP6, DEFB109D, RP11-128B16.5, RPL23AP18, OR5BA1P, CTC-250P20.2,
CPSF1P1, RP11-403F21.4, RBMY2EP, PIK3R6, SVIL2P, AC007283.4, SPTLC1P1, ZNF705EP, GS1-259H13.13, FMO2, RP11-157L3.6, AC055876.1, OR5BT1P, AC007389.1, NKX2-2, CCDC196, CTD-2012B7.1, RP11-453E17.3, IDSP1, AKR1C7P, HNRNPA1P62, RP11-1221G12.2, IGHVII-44-2, OR52H2P, ACSM4,
PTMAP3, NIPA2P1, SIGLEC6, RP11-23J9.7, HMGN2P28, TRGV8, RP11-392E22.5, SERPINA15P, PRAC2, UBE2Q2P6, FAM238A, ACKR5, ALX3, OR6E1P, KRTAP5-2, RP11-403P17.5, RP11-262H14.11, RP11-474N8.9, MYH2, C3orf85, NUP210P3, FLVCR2, OR56B4, CSPG4P13, OR2A1,
RP11-529I21.2, KCNJ10, TRPM5, IGKJ2, RP11-576N17.3, RP11-212P7.1, RP11-605P22.1, RP11-236F9.2, TRGV2, AC144568.4, RP11-113K21.3, RP11-55J15.2, ZNF839P1, ALPP, RP11-12A20.4, HNRNPA1P33, HNRNPA1P17, PPP2R2D, UBE2L4, RPL23AP11, GOLGA8M, RP11-741G21.1, RP11-727A23.8, MT1CP, FADS2B,
FAM25A, RNY4P13, AC243587.1, HMGN2P5, SIGLEC22P, RBBP4P2, RP11-274B21.12, RP5-875O13.6, LMAN1L, PARP4P3, RP11-10K17.3, RPSAP41, SPDYE18, RP11-550I24.3, IL9R, ESRRAP2, AP005242.1, GREP1, AC092573.2, REP15, RP11-215A19.2, CRHBP, RP11-404P21.9, RP11-425L10.1, RP11-574E24.3
